DG(24:1n9/0:0/22:6n3)
Homo sapiens, Harmonizome dataset HMDB Metabolites of Enzymes

Link: http://www.hmdb.ca/metabolites/HMDB56281
Set type: metabolite
Association: protein-metabolite associations by manual literature curation
Measurement: association by literature curation

Genes (108):
- PRKCD (protein kinase C delta)
- CIT (citron rho-interacting serine/threonine kinase)
- PRKCE (protein kinase C epsilon)
- LIPE (lipase E, hormone sensitive type)
- AWAT2 (acyl-CoA wax alcohol acyltransferase 2)
- DGKE (diacylglycerol kinase epsilon)
- PNPLA3 (patatin like domain 3, 1-acylglycerol-3-phosphate O-acyltransferase)
- PRKCZ (protein kinase C zeta)
- AKAP13 (A-kinase anchoring protein 13)
- DGAT2L6 (diacylglycerol O-acyltransferase 2 like 6)
- PLCB2 (phospholipase C beta 2)
- SLC27A1 (solute carrier family 27 member 1)
- MOGAT3 (monoacylglycerol O-acyltransferase 3)
- PLCH2 (phospholipase C eta 2)
- DGKQ (diacylglycerol kinase theta)
- CDS2 (CDP-diacylglycerol synthase 2)
- PLCG2 (phospholipase C gamma 2)
- PLCB4 (phospholipase C beta 4)
- AWAT1 (acyl-CoA wax alcohol acyltransferase 1)
- PRKCQ (protein kinase C theta)
- RASSF1 (Ras association domain family member 1)
- DGKI (diacylglycerol kinase iota)
- TRPC3 (transient receptor potential cation channel subfamily C member 3)
- ARHGEF2 (Rho/Rac guanine nucleotide exchange factor 2)
- PLEKHM3 (pleckstrin homology domain containing M3)
- MOGAT2 (monoacylglycerol O-acyltransferase 2)
- PLCB3 (phospholipase C beta 3)
- PLEKHM1 (pleckstrin homology and RUN domain containing M1)
- VAV3 (vav guanine nucleotide exchange factor 3)
- CDC42BPB (CDC42 binding protein kinase beta)
- ARAF (A-Raf proto-oncogene, serine/threonine kinase)
- PLPP3 (phospholipid phosphatase 3)
- PGS1 (phosphatidylglycerophosphate synthase 1)
- ROCK2 (Rho associated coiled-coil containing protein kinase 2)
- DEF8 (differentially expressed in FDCP 8 homolog)
- ROCK1 (Rho associated coiled-coil containing protein kinase 1)
- DGAT2 (diacylglycerol O-acyltransferase 2)
- CEL (carboxyl ester lipase)
- TNS2 (tensin 2)
- PCYT1A (phosphate cytidylyltransferase 1A, choline)
- ARHGAP29 (Rho GTPase activating protein 29)
- PRKD1 (protein kinase D1)
- CDC42BPG (CDC42 binding protein kinase gamma)
- RASGRP2 (RAS guanyl releasing protein 2)
- PRKCA (protein kinase C alpha)
- PNLIP (pancreatic lipase)
- ARHGAP45 (Rho GTPase activating protein 45)
- LPL (lipoprotein lipase)
- DAGLA (diacylglycerol lipase alpha)
- RAF1 (Raf-1 proto-oncogene, serine/threonine kinase)
- PRKCB (protein kinase C beta)
- PLCG1 (phospholipase C gamma 1)
- ARHGEF28 (Rho guanine nucleotide exchange factor 28)
- PNPLA4 (patatin like domain 4, phospholipase and triacylglycerol lipase)
- GMIP (GEM interacting protein)
- DGKG (diacylglycerol kinase gamma)
- CDIPT (CDP-diacylglycerol--inositol 3-phosphatidyltransferase)
- PNLIPRP2 (pancreatic lipase related protein 2 (gene/pseudogene))
- SGMS2 (sphingomyelin synthase 2)
- MYO9B (myosin IXB)
- DGKA (diacylglycerol kinase alpha)
- PLPP2 (phospholipid phosphatase 2)
- PLCZ1 (phospholipase C zeta 1)
- KSR1 (kinase suppressor of ras 1)
- CHPT1 (choline phosphotransferase 1)
- PLCD4 (phospholipase C delta 4)
- BRAF (B-Raf proto-oncogene, serine/threonine kinase)
- UNC13A (unc-13 homolog A)
- PITPNM1 (phosphatidylinositol transfer protein membrane associated 1)
- DGKD (diacylglycerol kinase delta)
- PNLIPRP3 (pancreatic lipase related protein 3)
- DGKB (diacylglycerol kinase beta)
- PRKD3 (protein kinase D3)
- DGKH (diacylglycerol kinase eta)
- PRKCG (protein kinase C gamma)
- PRKCH (protein kinase C eta)
- RAPGEF2 (Rap guanine nucleotide exchange factor 2)
- PLCB1 (phospholipase C beta 1)
- DAGLB (diacylglycerol lipase beta)
- RASGRP4 (RAS guanyl releasing protein 4)
- MOGAT1 (monoacylglycerol O-acyltransferase 1)
- PNLIPRP1 (pancreatic lipase related protein 1)
- TRPC6 (transient receptor potential cation channel subfamily C member 6)
- GAL3ST1 (galactose-3-O-sulfotransferase 1)
- UNC13B (unc-13 homolog B)
- PLCH1 (phospholipase C eta 1)
- DGKK (diacylglycerol kinase kappa)
- CDS1 (CDP-diacylglycerol synthase 1)
- VAV2 (vav guanine nucleotide exchange factor 2)
- LIPC (lipase C, hepatic type)
- PRKD2 (protein kinase D2)
- LIPF (lipase F, gastric type)
- PNPLA2 (patatin like domain 2, triacylglycerol lipase)
- CDC42BPA (CDC42 binding protein kinase alpha)
- TRPC7 (transient receptor potential cation channel subfamily C member 7)
- KSR2 (kinase suppressor of ras 2)
- DGAT1 (diacylglycerol O-acyltransferase 1)
- UNC13C (unc-13 homolog C)
- PRKCI (protein kinase C iota)
- RASGRP1 (RAS guanyl releasing protein 1)
- LIPG (lipase G, endothelial type)
- STAC3 (SH3 and cysteine rich domain 3)
- PLCD1 (phospholipase C delta 1)
- PLCD3 (phospholipase C delta 3)
- AGK (acylglycerol kinase)
- PLPP1 (phospholipid phosphatase 1)
- SGMS1 (sphingomyelin synthase 1)
- PLCE1 (phospholipase C epsilon 1)
